StemCell_Roth05_11genes
Homo sapiens, GeneSigDB

Table 2. Genes significantly down-regulated in cells that overexpress hTERT * Call: absent.

Tissue: Stem Cell
Study organism: Human
Platform: affy_HuGeneFL
Source paper: PMID 15741219, Table21

Genes (9):
- CCR1 (C-C motif chemokine receptor 1)
- CCR2 (C-C motif chemokine receptor 2)
- CCR5 (C-C motif chemokine receptor 5)
- CLEC2B (C-type lectin domain family 2 member B)
- CRIM1 (cysteine rich transmembrane BMP regulator 1)
- CXCR6 (C-X-C motif chemokine receptor 6)
- GZMK (granzyme K)
- KLRC2 (killer cell lectin like receptor C2)
- SPTBN1 (spectrin beta, non-erythrocytic 1)
